Organism: Sus scrofa
Source: Gene Ontology annotations
Aspect: molecular function
Evidence codes: IBA biological aspect of ancestor; IEA electronic annotation; ISS sequence or structural similarity

Genes annotated directly (3):
- LORICRIN (loricrin cornified envelope precursor protein): enables, IEA
- PNPLA1 (patatin like phospholipase domain containing 1): enables, IEA
- TUFT1 (tuftelin 1): enables, IEA; ISS

Genes annotated directly: enables, IBA (48):
- KRT25 (keratin 25)
- LOC100524022 (keratin, type II cuticular Hb5)
- KRT77 (keratin 77)
- LOC102164968 (keratin, type II cytoskeletal 6C)
- KRT35 (keratin 35)
- KRT28 (keratin 28)
- LOC100621351 (keratin, type II cytoskeletal 5-like)
- LOC100515166 (keratin, type I cytoskeletal 13)
- KRT71 (keratin 71)
- LOC100621639 (keratin, type II cuticular Hb6-like)
- LOC100516036 (keratin, type I cuticular Ha3-II)
- KRT27 (keratin 27)
- LOC106507258 (keratin, type II cuticular Hb6)
- LOC100523670 (keratin, type II microfibrillar, component 7C)
- LOC100621844 (keratin, type II microfibrillar, component 7C)
- A0A287BH52
- LOC100626722 (keratin, type II cytoskeletal 7)
- LOC100155249 (keratin, type II cytoskeletal 2 oral-like)
- LOC100623387 (keratin, type I microfibrillar, 47.6 kDa)
- KRT80 (keratin 80)
- KRT32 (keratin 32)
- KRT73 (keratin 73)
- KRT4 (keratin 4)
- KRT15 (keratin 15)
- KRT3 (keratin 3)
- KRT39 (keratin 39)
- KRT74 (keratin 74)
- KRT40 (keratin 40)
- KRT24 (keratin 24)
- LOC100737483 (keratin, type II cytoskeletal 6A)
- KRT34 (keratin 34)
- KRT23 (keratin 23)
- KRT75 (keratin 75)
- KRT79 (keratin 79)
- KRT72 (keratin 72)
- LOC100525573 (keratin, type II cuticular Hb5-like)
- LOC110255312 (keratin, type I cytoskeletal 14)
- KRT12 (keratin 12)
- KRT26 (keratin 26)
- LOC110255272 (keratin, type I cytoskeletal 14-like)
- KRT82 (keratin 82)
- LOC110260665 (keratin, type II cytoskeletal 6A-like)
- KRT19 (keratin 19)
- LOC100523123 (keratin, type II cuticular Hb1)
- KRT5 (keratin 5)
- KRT78 (keratin 78)
- KRT17
- LOC100737030 (keratin, type I cytoskeletal 42)

Genes annotated directly: enables, IBA; IEA (4):
KRT1 KRT10 KRT2 KRT84

GO term: structural constituent of skin epidermis
The action of a molecule that contributes to the structural integrity of an epidermal cutaneous structure.
Identifier: GO:0030280
Parent terms: is a structural molecule activity
